# TG(18:1(9Z)/20:2n6/18:2(9Z,12Z))

Organism: Homo sapiens
Source: Harmonizome dataset HMDB Metabolites of Enzymes
Set type: metabolite
Association: protein-metabolite associations by manual literature curation
Measurement: association by literature curation

Genes (34):
- MOGAT2 (monoacylglycerol O-acyltransferase 2)
- CETP (cholesteryl ester transfer protein)
- APOA1 (apolipoprotein A1)
- CPT1A (carnitine palmitoyltransferase 1A)
- PNLIPRP1 (pancreatic lipase related protein 1)
- PLB1 (phospholipase B1)
- APOE (apolipoprotein E)
- PNPLA3 (patatin like domain 3, 1-acylglycerol-3-phosphate O-acyltransferase)
- LIPA (lipase A, lysosomal acid type)
- MOGAT1 (monoacylglycerol O-acyltransferase 1)
- APOA4 (apolipoprotein A4)
- CPT1B (carnitine palmitoyltransferase 1B)
- SLC27A1 (solute carrier family 27 member 1)
- APOA5 (apolipoprotein A5)
- APOC3 (apolipoprotein C3)
- MTTP (microsomal triglyceride transfer protein)
- LIPF (lipase F, gastric type)
- MOGAT3 (monoacylglycerol O-acyltransferase 3)
- PNLIP (pancreatic lipase)
- APOB (apolipoprotein B)
- LIPG (lipase G, endothelial type)
- P4HB (prolyl 4-hydroxylase subunit beta)
- DGAT2 (diacylglycerol O-acyltransferase 2)
- PNPLA4 (patatin like domain 4, phospholipase and triacylglycerol lipase)
- CEL (carboxyl ester lipase)
- MGLL (monoglyceride lipase)
- LIPE (lipase E, hormone sensitive type)
- PNLIPRP2 (pancreatic lipase related protein 2 (gene/pseudogene))
- DGAT1 (diacylglycerol O-acyltransferase 1)
- LPL (lipoprotein lipase)
- CES1 (carboxylesterase 1)
- CPT2 (carnitine palmitoyltransferase 2)
- LIPC (lipase C, hepatic type)
- CD36 (CD36 molecule (CD36 blood group))

Link: http://www.hmdb.ca/metabolites/HMDB50046
